GO term: endodermal digestive tract morphogenesis
Species: Macaca mulatta
Database: Gene Ontology annotations
Description: The process in which the anatomical structures of the endodermal digestive tract are generated and organized. The endodermal digestive tract includes those portions of the digestive tract that are derived from endoderm.
Identifier: GO:0061031
Parent terms: is a digestive tract morphogenesis
Aspect: biological process
Evidence codes: IEA electronic annotation

Genes annotated directly (2):
- ID2 (inhibitor of DNA binding 2): involved in, IEA
- SOX17 (SRY-box transcription factor 17): involved in, IEA
